Organism: Arabidopsis thaliana
Source: Gene Ontology annotations
Aspect: biological process
Evidence codes: IDA direct assay

Genes annotated directly (1):
- AT5G15740 (O-fucosyltransferase family protein): acts upstream of or within, IDA PMID:30082766

Further genes annotated to more specific terms (5):
- AT1G28240 (strawberry notch protein (DUF616))
- EPC1 (Nucleotide-diphospho-sugar transferases superfamily protein)
- GAUT11 (galacturonosyltransferase 11)
- IRX14 (Nucleotide-diphospho-sugar transferases superfamily protein)
- IRX3 (Cellulose synthase family protein)

GO term: rhamnogalacturonan I metabolic process
The chemical reactions and pathways involving rhamnogalacturonan I (RGI), a branched pectin with a backbone of alternating alpha-(1->2)-linked rhamnose and alpha-(1->4)-linked D-galacturonic acid residues that carries neutral side-chains of predominantly beta-(1->4)-D-galactose and/or alpha-(1->5)-L-arabinose residues attached to the rhamnose residues of the RGI backbone.
Identifier: GO:0010395
Synonyms: rhamnogalacturonan I metabolism
Parent terms: is a cell wall polysaccharide metabolic process; is a galacturonan metabolic process; is a cell wall pectin metabolic process
Child terms with annotated genes: rhamnogalacturonan I biosynthetic process (3); rhamnogalacturonan I side chain metabolic process (2)
